Organism: Homo sapiens
Source: Harmonizome dataset HMDB Metabolites of Enzymes
Set type: metabolite
Association: protein-metabolite associations by manual literature curation
Measurement: association by literature curation

Genes (108):
- AGK (acylglycerol kinase)
- AKAP13 (A-kinase anchoring protein 13)
- ARAF (A-Raf proto-oncogene, serine/threonine kinase)
- ARHGAP29 (Rho GTPase activating protein 29)
- ARHGAP45 (Rho GTPase activating protein 45)
- ARHGEF2 (Rho/Rac guanine nucleotide exchange factor 2)
- ARHGEF28 (Rho guanine nucleotide exchange factor 28)
- AWAT1 (acyl-CoA wax alcohol acyltransferase 1)
- AWAT2 (acyl-CoA wax alcohol acyltransferase 2)
- BRAF (B-Raf proto-oncogene, serine/threonine kinase)
- CDC42BPA (CDC42 binding protein kinase alpha)
- CDC42BPB (CDC42 binding protein kinase beta)
- CDC42BPG (CDC42 binding protein kinase gamma)
- CDIPT (CDP-diacylglycerol--inositol 3-phosphatidyltransferase)
- CDS1 (CDP-diacylglycerol synthase 1)
- CDS2 (CDP-diacylglycerol synthase 2)
- CEL (carboxyl ester lipase)
- CHPT1 (choline phosphotransferase 1)
- CIT (citron rho-interacting serine/threonine kinase)
- DAGLA (diacylglycerol lipase alpha)
- DAGLB (diacylglycerol lipase beta)
- DEF8 (differentially expressed in FDCP 8 homolog)
- DGAT1 (diacylglycerol O-acyltransferase 1)
- DGAT2 (diacylglycerol O-acyltransferase 2)
- DGAT2L6 (diacylglycerol O-acyltransferase 2 like 6)
- DGKA (diacylglycerol kinase alpha)
- DGKB (diacylglycerol kinase beta)
- DGKD (diacylglycerol kinase delta)
- DGKE (diacylglycerol kinase epsilon)
- DGKG (diacylglycerol kinase gamma)
- DGKH (diacylglycerol kinase eta)
- DGKI (diacylglycerol kinase iota)
- DGKK (diacylglycerol kinase kappa)
- DGKQ (diacylglycerol kinase theta)
- GAL3ST1 (galactose-3-O-sulfotransferase 1)
- GMIP (GEM interacting protein)
- KSR1 (kinase suppressor of ras 1)
- KSR2 (kinase suppressor of ras 2)
- LIPC (lipase C, hepatic type)
- LIPE (lipase E, hormone sensitive type)
- LIPF (lipase F, gastric type)
- LIPG (lipase G, endothelial type)
- LPL (lipoprotein lipase)
- MOGAT1 (monoacylglycerol O-acyltransferase 1)
- MOGAT2 (monoacylglycerol O-acyltransferase 2)
- MOGAT3 (monoacylglycerol O-acyltransferase 3)
- MYO9B (myosin IXB)
- PCYT1A (phosphate cytidylyltransferase 1A, choline)
- PGS1 (phosphatidylglycerophosphate synthase 1)
- PITPNM1 (phosphatidylinositol transfer protein membrane associated 1)
- PLCB1 (phospholipase C beta 1)
- PLCB2 (phospholipase C beta 2)
- PLCB3 (phospholipase C beta 3)
- PLCB4 (phospholipase C beta 4)
- PLCD1 (phospholipase C delta 1)
- PLCD3 (phospholipase C delta 3)
- PLCD4 (phospholipase C delta 4)
- PLCE1 (phospholipase C epsilon 1)
- PLCG1 (phospholipase C gamma 1)
- PLCG2 (phospholipase C gamma 2)
- PLCH1 (phospholipase C eta 1)
- PLCH2 (phospholipase C eta 2)
- PLCZ1 (phospholipase C zeta 1)
- PLEKHM1 (pleckstrin homology and RUN domain containing M1)
- PLEKHM3 (pleckstrin homology domain containing M3)
- PLPP1 (phospholipid phosphatase 1)
- PLPP2 (phospholipid phosphatase 2)
- PLPP3 (phospholipid phosphatase 3)
- PNLIP (pancreatic lipase)
- PNLIPRP1 (pancreatic lipase related protein 1)
- PNLIPRP2 (pancreatic lipase related protein 2 (gene/pseudogene))
- PNLIPRP3 (pancreatic lipase related protein 3)
- PNPLA2 (patatin like domain 2, triacylglycerol lipase)
- PNPLA3 (patatin like domain 3, 1-acylglycerol-3-phosphate O-acyltransferase)
- PNPLA4 (patatin like domain 4, phospholipase and triacylglycerol lipase)
- PRKCA (protein kinase C alpha)
- PRKCB (protein kinase C beta)
- PRKCD (protein kinase C delta)
- PRKCE (protein kinase C epsilon)
- PRKCG (protein kinase C gamma)
- PRKCH (protein kinase C eta)
- PRKCI (protein kinase C iota)
- PRKCQ (protein kinase C theta)
- PRKCZ (protein kinase C zeta)
- PRKD1 (protein kinase D1)
- PRKD2 (protein kinase D2)
- PRKD3 (protein kinase D3)
- RAF1 (Raf-1 proto-oncogene, serine/threonine kinase)
- RAPGEF2 (Rap guanine nucleotide exchange factor 2)
- RASGRP1 (RAS guanyl releasing protein 1)
- RASGRP2 (RAS guanyl releasing protein 2)
- RASGRP4 (RAS guanyl releasing protein 4)
- RASSF1 (Ras association domain family member 1)
- ROCK1 (Rho associated coiled-coil containing protein kinase 1)
- ROCK2 (Rho associated coiled-coil containing protein kinase 2)
- SGMS1 (sphingomyelin synthase 1)
- SGMS2 (sphingomyelin synthase 2)
- SLC27A1 (solute carrier family 27 member 1)
- STAC3 (SH3 and cysteine rich domain 3)
- TNS2 (tensin 2)
- TRPC3 (transient receptor potential cation channel subfamily C member 3)
- TRPC6 (transient receptor potential cation channel subfamily C member 6)
- TRPC7 (transient receptor potential cation channel subfamily C member 7)
- UNC13A (unc-13 homolog A)
- UNC13B (unc-13 homolog B)
- UNC13C (unc-13 homolog C)
- VAV2 (vav guanine nucleotide exchange factor 2)
- VAV3 (vav guanine nucleotide exchange factor 3)

Gene list: DG(20:4n6/0:0/22:6n3)
Link: http://www.hmdb.ca/metabolites/HMDB56341
